Transcription factor: ZNF718 (zinc finger protein 718)
Species: Homo sapiens
Database: ChEA3, GTEx co-expression library
Content: the 300 genes whose expression follows the factor's most closely across GTEx samples

Co-expressed genes (300):
DCAF17, TAF1A, ZNF665, CGGBP1, FAM111A-DT, RBM12B, ZC3HAV1L, ZNF283, ZSCAN23, MITD1, PAXIP1-AS2, TRPM7, KLHL9, ZBTB1, E2F5, ZNF234, ZNF225, ZNF347, ZNF625, PROX2, MED17, PRIMPOL, PDS5A, ZNF90, FUBP1,
ZNF224, ZNF852, TAS2R5, DEK, MTAP, ZNF845, EIF2S3, CASP8AP2, LATS1, CWC22, ZEB1-AS1, CEP135, ZNF284, CPSF6, CEP44, ICE2, BTN2A3P, LINC00630, ZNF28, ALG10B, ZNF417, SNORA4, ZNF12, NKAPP1, NUP160,
PHF6, ZNF699, FBXO5, WASHC4, ALG10, ZNF785, METTL4, ZNF45, SLX4IP, ZMYM1, ZNF81, ZNF816, CTDSPL2, ZNF678, TMPO, PMS2P3, ZNF850, SRSF1, MAGOHB, POGLUT2, THOC2, HCG25, FAM156B, EED, TRIM5,
NOL8, RAD18, ZNF808, ZNF66, GUSBP2, UHRF2, U2SURP, COX10-DT, WDFY1, AP3M1, SRSF10, ZNF397, HP1BP3, TAF2, ETAA1, ZNF322, ZNF630, EEF1A1, SNORA63, ZNF765, PINK1, PLEKHA8, ZNF221, TRMT10B, AASDH,
FANCB, TMEM267, MAP3K7, ZSCAN20, TMSB15B, FPGT, PUS7L, MRE11, MIR4453HG, ZKSCAN3, RFC5, INVS, TYW3, SLC71A3P, SMAD5, VESTAR, ZNF136, LSM8, PHC3, ATM, RBMX, MANEA-DT, WDR75, INPP5B, TRIM56,
PPIL4, DUSP12, TAS2R31, RECQL, NSD3, DNAJC13, NPAT, METTL18, TAS2R20, PPIP5K2, BUB3, EDA2R, NPM1, UGDH-AS1, MON2, ZCCHC7, PBRM1, ZNF737, RAB3GAP2, DDX18, ZNF257, WDR76, HPS3, SLC10A7, PHIP,
SMARCAD1, SLFN12, CEP120, STAG2, SLC30A5, TAF1, ZNF841, ZNF292, HLA-F-AS1, ZNF813, ZNF207, MTX3, ANKRD49, GABPA, CREB1, ZNF286A, AP4B1-AS1, HAUS1, ZNF550, ZNF148, ERI3, TRMT13, SHPRH, ZNF623, WDR36,
POGLUT1, MOB1A, GCC2-AS1, PRP4K, SLC16A1-AS1, RPE, ZNF701, ZNF616, TIAL1, UXT-AS1, ZNF559, ZNF529-AS1, KHDRBS1, ZNF572, ZNF26, FAS, ZC3H7A, TEFM, RPL32P3, YY2, ATRX, FAM133B, CDK13, ZSCAN12, SCAF11,
SEC14L1P1, NIPBL, CSNK1G3, CDC23, PTAR1, WDR11, ZNF14, EIF3E, TNPO1, LENG8-AS1, FBXO22, NFAT5, NEMP1, SOCS4, ZNF260, SEC31A, CDK4, FKBP7, SP3, ZZZ3, SNORA81, EVI5L, DSCC1, ASCC3, TBCK,
DDA1, SPICE1, ZNF791, MIS18BP1, PKN2, MED23, GOPC, POLK, ZNF84, STT3A, KIN, TMEM218, ZNF674, HMGN4, BCLAF1, ARSK, SYNCRIP, TASOR, ZCCHC9, TICAM2, OCLM, DUT, ANKRA2, BDP1, UBE2Z,
EPG5, HNRNPD, COPB1, ZNF670-ZNF695, RPL5, EIF2AK2, ZNF268, ZNF442, PPIG, SNRNP48, TMX1, EVC, SPIN3, ZER1, ZNF354B, TMEM243, ING3, PNRC2, ZNF790-AS1, ZNF567, SMC5, CDK6, HERC4, NVL, ZNF320,
MRI1, ATXN3, TRIM52, ZNF780A, CHST14, ATP11C, CENPI, SLC30A6, TUBB, ZNF724, LDAH, ZNF619, ZNF354C, MTDH, PIK3CD-AS2, ZNF654, EMSY, NUP205, TRA2B, ZNF558, PRRC2C, ARMCX6, WDR89, MTERF1, SPIN4
